Gene set: GOBP_POSITIVE_REGULATION_OF_SENSORY_PERCEPTION_OF_PAIN
Species: Mus musculus
Database: MSigDB 2026.2.Mm, GO biological process
Description: positive regulation of sensory perception of pain
Exact source: GO:1904058

Members (7):
- Grm5 (glutamate receptor, metabotropic 5)
- Nmu (neuromedin U)
- C3 (complement component 3)
- Tac1 (tachykinin 1)
- Tac4 (tachykinin 4)
- Atpsckmt (ATP synthase C subunit lysine N-methyltransferase)
- Trpv1 (transient receptor potential cation channel, subfamily V, member 1)
